# asexual sporulation resulting in formation of a cellular spore

Organism: Aspergillus nidulans FGSC A4
Source: Gene Ontology annotations
Aspect: biological process
Evidence codes: IGI genetic interaction; IMP mutant phenotype

The formation of a cellular spore derived from the products of mitosis. A cellular spore is a cell form that can be used for dissemination, for survival of adverse conditions because of its heat and desiccation resistance, and/or for reproduction.

Genes annotated directly (19):
- ANIA_01267 (protein hmbB): acts upstream of or within, IMP PMID:25156107
- ANIA_00082 (protein phnA): acts upstream of or within, IMP PMID:16467480
- plkA (protein plkA): acts upstream of or within, IMP PMID:22140227
- ANIA_05046 (protein Anisin-1): acts upstream of or within, IMP PMID:22113351
- chsD (chitin synthase D): acts upstream of or within, IGI with AspGD:ASPL0000065260 PMID:10620691
- ANIA_08853 (translation termination factor snpA): acts upstream of or within, IMP PMID:16125337
- ANIA_06731 (stearoyl-CoA 9-desaturase sdeA): acts upstream of or within, IMP PMID:15050539
- glfB (UDP-galactofuranose transporter ugtA): acts upstream of or within, IMP PMID:21693196
- bud32 (serine/threonine protein kinase BUD32): acts upstream of or within, IMP PMID:23104571
- ace1 (protein sltA): acts upstream of or within, IMP PMID:23840895
- ANIA_04570 (protein rtfA): acts upstream of or within, IMP PMID:22783880
- ANIA_10456 (Ulp1 protease family protein): acts upstream of or within, IMP PMID:23408908
- ANIA_05028 (protein ppoC): acts upstream of or within, IMP PMID:15590815
- pkaA: acts upstream of or within, IMP PMID:11156981
- ANIA_05660 (protein wscA): acts upstream of or within, IMP PMID:21926329
- ANIA_04706 (type II myosin): acts upstream of or within, IMP PMID:22359575
- ANIA_08021 (protein vmaA): acts upstream of or within, IMP PMID:14993324
- ppoA: acts upstream of or within, IMP PMID:14699095
- ANIA_01037 (oleate delta-12 desaturase odeA): acts upstream of or within, IMP PMID:11352908

Identifier: GO:0043936
Synonyms: asexual reproduction resulting in the formation of a cellular spore
Parent terms: is a sporulation resulting in formation of a cellular spore; is a asexual sporulation
